Organism: Homo sapiens
Source: Probes & Drugs

Targets (4):
- ALDH1A1 (aldehyde dehydrogenase 1 family member A1): biochemical pActivity 4.55
- HPGD (15-hydroxyprostaglandin dehydrogenase): biochemical pActivity 4.9
- HSD17B10 (hydroxysteroid 17-beta dehydrogenase 10): biochemical pActivity 4.5
- KDM4E (lysine demethylase 4E): biochemical pActivity 4.55

Compound: WAY-381920
